# HS839T SKIN

Organism: Homo sapiens
Source: Enrichr library Cancer Cell Line Encyclopedia
Set type: genes highly expressed in a cancer cell line relative to other lines
Resource: https://portals.broadinstitute.org/ccle/home

Genes (158):
ABI3BP, ACAN, ACTC1, ADAM12, ADAM33, ADAMTS2, ADAMTSL1, ADCY4, ADGRL4, ANKRD35, ARSB, ASPN, ATOH8, ATP10A, BDKRB1, BGN, CALHM5, CCIN, CCN5, CD248, CEMIP, CHI3L1, CLEC3B, CMKLR1, CMKLR2,
COL14A1, COL5A3, COL6A1, COL6A2, COL8A2, COLEC12, COMP, COX7A1, CRLF1, CTSK, CXCL12, CYP11B1, CYTL1, DCN, DGKI, DNM3OS, DOK5, DYNLT5, EBF2, ELN, ENG, EPHA5, ESM1, FAM20A, FBLN2,
FGF5, FGF7, FGL2, FMOD, FNDC1, GAL3ST4, GDF5, GJD3, GPR68, GREM2, HAS2, HHIP, HSPB2, HSPB6, HSPB7, HTRA4, ISLR, ITGA11, ITGBL1, KCNK2, KRT34, KRTAP1-1, KRTAP1-5, KY, LINC00619,
LOC100130964, LOC100132987, LOC100134259, LOC100506034, LOC100506817, LOC100507000, LOC100507165, LOC100507632, LOC145783, LOC283143, LRP1, LRRC2, LRRC32, LRRN4CL, LTBP2, MASP1, MBNL1-AS1, MCHR2, MEDAG, MEOX2, MFAP5, MKX, MMP19, MOXD1, MRGPRF,
MXRA8, NAALADL1, NFATC4, NFIX, NGEF, NLRP10, OGN, OLFML1, OLFML2B, OLFML3, OMD, OR10A3, PCDH18, PDE1A, PDGFRA, PENK, PI16, PLAC9, PLCD1, PLPP3, PODN, PODNL1, POSTN, PRELP, PRG4,
PRPH2, PRRX1, PRRX2, PTGIS, RBP4, RCN3, RGN, SBSN, SCFD2, SCRG1, SCUBE3, SFRP2, SFRP4, SGCD, SLC14A1, SLIT3, SMIM43, SNED1, STGC3, STMN2, SULF1, TAFA5, TBC1D19, TBX15, TEK,
TMEM119, TMEM204, TRH, TRPC4, TWIST2, VSTM4, WNT2, XG
